osmosensory signaling pathway (GO:0007231)
Mus musculus, miEAA, GO Annotations indirect mature

microRNAs (3):
mmu-miR-340-5p mmu-miR-7a-5p mmu-miR-324-3p
